PMC8507136-12935 2021 2224 MOESM5 ESM.xlsx-CREB1 Upregulated RRHO list-CHIP-seq Overlap Genes CREB1
Homo sapiens, Enrichr library Rummagene transcription factors

Study: PMC8507136
Set type: gene sets mined from supplementary tables of open-access papers
Resource: https://rummagene.com/

Genes (26):
- ABCG2 (ATP binding cassette subfamily G member 2 (JR blood group))
- ANG (angiogenin)
- BDKRB2 (bradykinin receptor B2)
- BRCA1 (BRCA1 DNA repair associated)
- CD2AP (CD2 associated protein)
- CLGN (calmegin)
- DCLRE1C (DNA cross-link repair 1C)
- EGLN3 (egl-9 family hypoxia inducible factor 3)
- GCNT1 (glucosaminyl (N-acetyl) transferase 1)
- HOXA1 (homeobox A1)
- HOXA4 (homeobox A4)
- LNPEP (leucyl and cystinyl aminopeptidase)
- NCALD (neurocalcin delta)
- PMAIP1 (phorbol-12-myristate-13-acetate-induced protein 1)
- PMS1 (PMS1 homolog 1, mismatch repair system component)
- PPP2R5B (protein phosphatase 2 regulatory subunit B'beta)
- RNASE4 (ribonuclease A family member 4)
- SIX1 (SIX homeobox 1)
- SLC35A1 (solute carrier family 35 member A1)
- SNAPC1 (small nuclear RNA activating complex polypeptide 1)
- STC2 (stanniocalcin 2)
- TAF1A (TATA-box binding protein associated factor, RNA polymerase I subunit A)
- THRB (thyroid hormone receptor beta)
- TNFRSF21 (TNF receptor superfamily member 21)
- UBE2D1 (ubiquitin conjugating enzyme E2 D1)
- VGF (VGF nerve growth factor inducible)
